Colitis aggravated
Homo sapiens, DisGeNET, all sources

UMLS: C0852920
Class: Disease or Syndrome

Score below 0.1, mostly text-mined (6):
TNF FLT4 IFNG IL17A PTPN11 UHRF1
